GO term: melatonin binding
Species: Homo sapiens
Database: Gene Ontology annotations
Description: Binding to melatonin.
Identifier: GO:1904408
Parent terms: is a binding
Aspect: molecular function
Evidence codes: IDA direct assay

Genes annotated directly (1):
- NQO2 (N-ribosyldihydronicotinamide:quinone dehydrogenase 2): enables, IDA PMID:18254726
